Organism: Mus musculus
Source: TransmiR v3, ChIP-seq

Level 1: binding at a predicted promoter (113):
mmu-mir-101c mmu-mir-10a mmu-mir-1191b mmu-mir-1195 mmu-mir-12180 mmu-mir-12182 mmu-mir-12185 mmu-mir-12186 mmu-mir-12187 mmu-mir-12188 mmu-mir-12191 mmu-mir-12192 mmu-mir-12193 mmu-mir-12194 mmu-mir-12197 mmu-mir-12200 mmu-mir-12201 mmu-mir-12202 mmu-mir-12203 mmu-mir-12205 mmu-mir-12206 mmu-mir-1231 mmu-mir-126a mmu-mir-1271 mmu-mir-132
mmu-mir-135b mmu-mir-138-2 mmu-mir-142a mmu-mir-142b mmu-mir-146b mmu-mir-17 mmu-mir-187 mmu-mir-18a mmu-mir-1901 mmu-mir-1942 mmu-mir-1945 mmu-mir-1946b mmu-mir-1953 mmu-mir-1956 mmu-mir-1970b mmu-mir-1970c mmu-mir-1983 mmu-mir-19a mmu-mir-19b-1 mmu-mir-204 mmu-mir-20a mmu-mir-212 mmu-mir-219a-1 mmu-mir-21a mmu-mir-3059
mmu-mir-3083b mmu-mir-3086 mmu-mir-342 mmu-mir-3473c mmu-mir-3965 mmu-mir-484 mmu-mir-497b mmu-mir-5104b mmu-mir-5112 mmu-mir-5119 mmu-mir-5124a mmu-mir-5135 mmu-mir-5136 mmu-mir-5615-1 mmu-mir-5615-2 mmu-mir-5620 mmu-mir-5627 mmu-mir-6236 mmu-mir-6337 mmu-mir-6347 mmu-mir-6369 mmu-mir-6376 mmu-mir-6383 mmu-mir-6409 mmu-mir-6546
mmu-mir-6899 mmu-mir-692-2 mmu-mir-692-3 mmu-mir-6926 mmu-mir-6927 mmu-mir-6929 mmu-mir-695 mmu-mir-6995 mmu-mir-7000 mmu-mir-7004 mmu-mir-701 mmu-mir-7022 mmu-mir-7025 mmu-mir-7040 mmu-mir-7044 mmu-mir-7048 mmu-mir-7085 mmu-mir-7088 mmu-mir-713 mmu-mir-718 mmu-mir-7216 mmu-mir-7229 mmu-mir-7240 mmu-mir-762 mmu-mir-7658
mmu-mir-7671 mmu-mir-804 mmu-mir-8091 mmu-mir-8105 mmu-mir-8109 mmu-mir-8110 mmu-mir-8111 mmu-mir-8120 mmu-mir-9-2 mmu-mir-9-3 mmu-mir-92a-1 mmu-mir-9718 mmu-mir-9b-3

Level 2: binding at a promoter supported by high-throughput data (658):
mmu-let-7a-1, mmu-let-7b, mmu-let-7c-2, mmu-let-7d, mmu-let-7e, mmu-let-7f-1, mmu-let-7f-2, mmu-let-7g, mmu-let-7i, mmu-mir-101a, mmu-mir-101b, mmu-mir-103-1, mmu-mir-103-2, mmu-mir-106a, mmu-mir-106b, mmu-mir-107, mmu-mir-1188, mmu-mir-1190, mmu-mir-1191a, mmu-mir-1192, mmu-mir-1193, mmu-mir-1197, mmu-mir-1198, mmu-mir-1199, mmu-mir-1247,
mmu-mir-1249, mmu-mir-125a, mmu-mir-127, mmu-mir-128-1, mmu-mir-129-1, mmu-mir-1291, mmu-mir-1306, mmu-mir-130a, mmu-mir-130b, mmu-mir-134, mmu-mir-136, mmu-mir-140, mmu-mir-148a, mmu-mir-148b, mmu-mir-149, mmu-mir-151, mmu-mir-152, mmu-mir-154, mmu-mir-15a, mmu-mir-15b, mmu-mir-16-1, mmu-mir-16-2, mmu-mir-1668, mmu-mir-181c, mmu-mir-181d,
mmu-mir-182, mmu-mir-183, mmu-mir-1839, mmu-mir-1843a, mmu-mir-1843b, mmu-mir-185, mmu-mir-186, mmu-mir-188, mmu-mir-1892, mmu-mir-1893, mmu-mir-1894, mmu-mir-1896, mmu-mir-1898, mmu-mir-18b, mmu-mir-1902, mmu-mir-1906-1, mmu-mir-1907, mmu-mir-191, mmu-mir-1927, mmu-mir-1929, mmu-mir-1930, mmu-mir-1931, mmu-mir-1933, mmu-mir-1934, mmu-mir-1936,
mmu-mir-1938, mmu-mir-193a, mmu-mir-193b, mmu-mir-1943, mmu-mir-1947, mmu-mir-1948, mmu-mir-1949, mmu-mir-1950, mmu-mir-1951, mmu-mir-1954, mmu-mir-1955, mmu-mir-1957a, mmu-mir-1958, mmu-mir-1960, mmu-mir-1963, mmu-mir-1964, mmu-mir-1966, mmu-mir-1967, mmu-mir-1968, mmu-mir-1981, mmu-mir-1982, mmu-mir-19b-2, mmu-mir-1b, mmu-mir-200a, mmu-mir-200b,
mmu-mir-207, mmu-mir-20b, mmu-mir-210, mmu-mir-211, mmu-mir-2137, mmu-mir-2139, mmu-mir-218-1, mmu-mir-218-2, mmu-mir-219b, mmu-mir-219c, mmu-mir-22, mmu-mir-23a, mmu-mir-23b, mmu-mir-24-1, mmu-mir-24-2, mmu-mir-25, mmu-mir-26a-2, mmu-mir-26b, mmu-mir-27a, mmu-mir-27b, mmu-mir-2861, mmu-mir-28a, mmu-mir-28c, mmu-mir-290a, mmu-mir-291a,
mmu-mir-291b, mmu-mir-292a, mmu-mir-293, mmu-mir-294, mmu-mir-295, mmu-mir-297a-2, mmu-mir-297a-3, mmu-mir-297a-4, mmu-mir-297b, mmu-mir-297c, mmu-mir-299a, mmu-mir-29b-2, mmu-mir-29c, mmu-mir-300, mmu-mir-301a, mmu-mir-301b, mmu-mir-302a, mmu-mir-302b, mmu-mir-302c, mmu-mir-302d, mmu-mir-3057, mmu-mir-3058, mmu-mir-3060, mmu-mir-3061, mmu-mir-3062,
mmu-mir-3063, mmu-mir-3064, mmu-mir-3066, mmu-mir-3067, mmu-mir-3068, mmu-mir-3069, mmu-mir-3070-1, mmu-mir-3070-2, mmu-mir-3072, mmu-mir-3073a, mmu-mir-3075, mmu-mir-3076, mmu-mir-3077, mmu-mir-3081, mmu-mir-3082, mmu-mir-3084-1, mmu-mir-3084-2, mmu-mir-3087, mmu-mir-3091, mmu-mir-3092, mmu-mir-3094, mmu-mir-3095, mmu-mir-3097, mmu-mir-3098, mmu-mir-3099,
mmu-mir-30a, mmu-mir-30c-1, mmu-mir-30c-2, mmu-mir-30d, mmu-mir-30e, mmu-mir-31, mmu-mir-3101, mmu-mir-3102, mmu-mir-3103, mmu-mir-3108, mmu-mir-3112, mmu-mir-3113, mmu-mir-32, mmu-mir-320, mmu-mir-322, mmu-mir-323, mmu-mir-324, mmu-mir-326, mmu-mir-329, mmu-mir-33, mmu-mir-330, mmu-mir-331, mmu-mir-335, mmu-mir-337, mmu-mir-339,
mmu-mir-340, mmu-mir-341, mmu-mir-343, mmu-mir-345, mmu-mir-346, mmu-mir-3473a, mmu-mir-3473d, mmu-mir-3473e, mmu-mir-3473f, mmu-mir-3473g, mmu-mir-3474, mmu-mir-350, mmu-mir-351, mmu-mir-3535, mmu-mir-3547, mmu-mir-3569, mmu-mir-3572, mmu-mir-361, mmu-mir-3618, mmu-mir-362, mmu-mir-3620, mmu-mir-363, mmu-mir-365-1, mmu-mir-367, mmu-mir-369,
mmu-mir-370, mmu-mir-376a, mmu-mir-376b, mmu-mir-376c, mmu-mir-377, mmu-mir-378a, mmu-mir-379, mmu-mir-380, mmu-mir-381, mmu-mir-382, mmu-mir-3960, mmu-mir-3971, mmu-mir-409, mmu-mir-410, mmu-mir-411, mmu-mir-412, mmu-mir-423, mmu-mir-425, mmu-mir-429, mmu-mir-431, mmu-mir-432, mmu-mir-433, mmu-mir-434, mmu-mir-450a-1, mmu-mir-450a-2,
mmu-mir-450b, mmu-mir-453, mmu-mir-466a, mmu-mir-466b-1, mmu-mir-466b-2, mmu-mir-466b-3, mmu-mir-466b-4, mmu-mir-466b-5, mmu-mir-466b-6, mmu-mir-466b-7, mmu-mir-466b-8, mmu-mir-466c-1, mmu-mir-466c-2, mmu-mir-466c-3, mmu-mir-466d, mmu-mir-466e, mmu-mir-466f-1, mmu-mir-466f-2, mmu-mir-466f-3, mmu-mir-466g, mmu-mir-466h, mmu-mir-466l, mmu-mir-466m, mmu-mir-466n, mmu-mir-466o,
mmu-mir-466p, mmu-mir-467a-1, mmu-mir-467a-10, mmu-mir-467a-2, mmu-mir-467a-3, mmu-mir-467a-4, mmu-mir-467a-5, mmu-mir-467a-6, mmu-mir-467a-7, mmu-mir-467a-8, mmu-mir-467a-9, mmu-mir-467b, mmu-mir-467c, mmu-mir-467d, mmu-mir-467e, mmu-mir-485, mmu-mir-487b, mmu-mir-491, mmu-mir-493, mmu-mir-494, mmu-mir-495, mmu-mir-496a, mmu-mir-500, mmu-mir-501, mmu-mir-503,
mmu-mir-5046, mmu-mir-505, mmu-mir-5098, mmu-mir-5100, mmu-mir-5101, mmu-mir-5103, mmu-mir-5106, mmu-mir-5113, mmu-mir-5114, mmu-mir-5116, mmu-mir-5121, mmu-mir-5122, mmu-mir-5123, mmu-mir-5125, mmu-mir-5128, mmu-mir-5130, mmu-mir-5131, mmu-mir-5132, mmu-mir-5133, mmu-mir-5134, mmu-mir-532, mmu-mir-539, mmu-mir-540, mmu-mir-541, mmu-mir-542,
mmu-mir-543, mmu-mir-544, mmu-mir-546, mmu-mir-5616, mmu-mir-5617, mmu-mir-5618, mmu-mir-5619, mmu-mir-5621, mmu-mir-5622, mmu-mir-5623, mmu-mir-5624, mmu-mir-5625, mmu-mir-5709, mmu-mir-5710, mmu-mir-574, mmu-mir-598, mmu-mir-6241, mmu-mir-6335, mmu-mir-6345, mmu-mir-6352, mmu-mir-6353, mmu-mir-6359, mmu-mir-6371, mmu-mir-6374, mmu-mir-6384,
mmu-mir-6391, mmu-mir-6392, mmu-mir-6394, mmu-mir-6399, mmu-mir-6400, mmu-mir-6402, mmu-mir-6403, mmu-mir-6407, mmu-mir-6418, mmu-mir-6516, mmu-mir-652, mmu-mir-6538, mmu-mir-6539, mmu-mir-654, mmu-mir-6541, mmu-mir-664, mmu-mir-665, mmu-mir-666, mmu-mir-667, mmu-mir-668, mmu-mir-669a-1, mmu-mir-669a-10, mmu-mir-669a-11, mmu-mir-669a-12, mmu-mir-669a-2,
mmu-mir-669a-3, mmu-mir-669a-4, mmu-mir-669a-5, mmu-mir-669a-6, mmu-mir-669a-7, mmu-mir-669a-8, mmu-mir-669a-9, mmu-mir-669b, mmu-mir-669c, mmu-mir-669d, mmu-mir-669d-2, mmu-mir-669e, mmu-mir-669f, mmu-mir-669g, mmu-mir-669h, mmu-mir-669i, mmu-mir-669j, mmu-mir-669k, mmu-mir-669l, mmu-mir-669m-1, mmu-mir-669m-2, mmu-mir-669o, mmu-mir-669p-1, mmu-mir-669p-2, mmu-mir-671,
mmu-mir-672, mmu-mir-673, mmu-mir-676, mmu-mir-6769b, mmu-mir-677, mmu-mir-678, mmu-mir-679, mmu-mir-682, mmu-mir-686, mmu-mir-687, mmu-mir-688, mmu-mir-6896, mmu-mir-6897, mmu-mir-6898, mmu-mir-6900, mmu-mir-6901, mmu-mir-6902, mmu-mir-6904, mmu-mir-6905, mmu-mir-6907, mmu-mir-6908, mmu-mir-6909, mmu-mir-6910, mmu-mir-6911, mmu-mir-6912,
mmu-mir-6913, mmu-mir-6914, mmu-mir-6915, mmu-mir-6916, mmu-mir-6917, mmu-mir-6918, mmu-mir-6919, mmu-mir-692-1, mmu-mir-6920, mmu-mir-6921, mmu-mir-6922, mmu-mir-6925, mmu-mir-6928, mmu-mir-693, mmu-mir-6930, mmu-mir-6931, mmu-mir-6932, mmu-mir-6933, mmu-mir-6934, mmu-mir-6935, mmu-mir-6936, mmu-mir-6937, mmu-mir-6938, mmu-mir-6939, mmu-mir-694,
mmu-mir-6940, mmu-mir-6941, mmu-mir-6942, mmu-mir-6943, mmu-mir-6945, mmu-mir-6946, mmu-mir-6947, mmu-mir-6948, mmu-mir-6951, mmu-mir-6952, mmu-mir-6953, mmu-mir-6954, mmu-mir-6955, mmu-mir-6956, mmu-mir-6958, mmu-mir-6959, mmu-mir-6960, mmu-mir-6961, mmu-mir-6962, mmu-mir-6963, mmu-mir-6964, mmu-mir-6965, mmu-mir-6966, mmu-mir-6967-1, mmu-mir-6967-2,
mmu-mir-6968, mmu-mir-697, mmu-mir-6970, mmu-mir-6971, mmu-mir-6973b, mmu-mir-6975, mmu-mir-6976, mmu-mir-6977, mmu-mir-6979, mmu-mir-698, mmu-mir-6984, mmu-mir-6986, mmu-mir-6987, mmu-mir-6988, mmu-mir-6990, mmu-mir-6991, mmu-mir-6992, mmu-mir-6993, mmu-mir-6994, mmu-mir-6996, mmu-mir-6997, mmu-mir-6998, mmu-mir-6999, mmu-mir-700, mmu-mir-7002,
mmu-mir-7003, mmu-mir-7005, mmu-mir-7006, mmu-mir-7008, mmu-mir-7009, mmu-mir-7012, mmu-mir-7013, mmu-mir-7015, mmu-mir-7016, mmu-mir-7017, mmu-mir-7018, mmu-mir-7019, mmu-mir-702, mmu-mir-7020, mmu-mir-7021, mmu-mir-7023, mmu-mir-7024, mmu-mir-7026, mmu-mir-7027, mmu-mir-7028, mmu-mir-7029, mmu-mir-7030, mmu-mir-7031, mmu-mir-7032, mmu-mir-7033,
mmu-mir-7034, mmu-mir-7035, mmu-mir-7036a, mmu-mir-7036b, mmu-mir-7037, mmu-mir-7038, mmu-mir-7039, mmu-mir-704, mmu-mir-7041, mmu-mir-7042, mmu-mir-7045, mmu-mir-7046, mmu-mir-7049, mmu-mir-705, mmu-mir-7051, mmu-mir-7053, mmu-mir-7054, mmu-mir-7057, mmu-mir-7058, mmu-mir-7059, mmu-mir-706, mmu-mir-7060, mmu-mir-7061, mmu-mir-7063, mmu-mir-7064,
mmu-mir-7065, mmu-mir-7067, mmu-mir-7068, mmu-mir-7069, mmu-mir-707, mmu-mir-7070, mmu-mir-7071, mmu-mir-7073, mmu-mir-7074, mmu-mir-7075, mmu-mir-7077, mmu-mir-7078, mmu-mir-7079, mmu-mir-708, mmu-mir-7081, mmu-mir-7082, mmu-mir-7083, mmu-mir-7084, mmu-mir-7087, mmu-mir-7089, mmu-mir-709, mmu-mir-7090, mmu-mir-7091, mmu-mir-7092, mmu-mir-7115,
mmu-mir-7116, mmu-mir-7117, mmu-mir-7118, mmu-mir-7119, mmu-mir-717, mmu-mir-719, mmu-mir-721, mmu-mir-7212, mmu-mir-7219, mmu-mir-7224, mmu-mir-7225, mmu-mir-7226, mmu-mir-7227, mmu-mir-7231, mmu-mir-7235, mmu-mir-7236, mmu-mir-7237, mmu-mir-7238, mmu-mir-7243, mmu-mir-744, mmu-mir-7578, mmu-mir-758, mmu-mir-760, mmu-mir-761, mmu-mir-763,
mmu-mir-7646, mmu-mir-7647, mmu-mir-7648, mmu-mir-7650, mmu-mir-7651, mmu-mir-7652, mmu-mir-7653, mmu-mir-7654, mmu-mir-7655, mmu-mir-7657, mmu-mir-7659, mmu-mir-7660, mmu-mir-7661, mmu-mir-7662, mmu-mir-7663, mmu-mir-7665, mmu-mir-7666, mmu-mir-7667, mmu-mir-7668, mmu-mir-7669, mmu-mir-7670, mmu-mir-7672, mmu-mir-7673, mmu-mir-7674, mmu-mir-7675,
mmu-mir-7677, mmu-mir-7682, mmu-mir-7687, mmu-mir-770, mmu-mir-7a-1, mmu-mir-8092, mmu-mir-8093, mmu-mir-8094, mmu-mir-8097, mmu-mir-8098, mmu-mir-8100, mmu-mir-8101, mmu-mir-8102, mmu-mir-8103, mmu-mir-8104, mmu-mir-8106, mmu-mir-8107, mmu-mir-8108, mmu-mir-8112, mmu-mir-8114, mmu-mir-8115, mmu-mir-8118, mmu-mir-872, mmu-mir-877, mmu-mir-879,
mmu-mir-882, mmu-mir-92a-2, mmu-mir-93, mmu-mir-96, mmu-mir-9768, mmu-mir-9769, mmu-mir-98, mmu-mir-99b

Transcription factor: Taf3 (TATA-box binding protein associated factor 3)
